Compounds and their targets, Probes & Drugs
Organism: Homo sapiens

PD235505: FGFR4 (covalent; biochemical pActivity 6.67; cellular pActivity 6.67)
PD224846: FGFR4 (covalent; biochemical pActivity 6.71)
PD137239: FGFR4 (covalent; biochemical pActivity 6.73)
PD235204: FGFR4 (covalent; biochemical pActivity 6.75)
PD224847: FGFR4 (covalent; biochemical pActivity 6.78)
PD168822: FGFR4 (covalent; biochemical pActivity 6.81); FGFR1 (covalent; biochemical pActivity 7.39)
PD137246: FGFR4 (covalent; biochemical pActivity 6.83)
PD225161: FGFR4 (covalent; biochemical pActivity 6.84)
PD168827: FGFR4 (covalent; biochemical pActivity 6.84); FGFR1 (covalent; biochemical pActivity 8.36)
PD235523: FGFR4 (covalent; biochemical pActivity 6.84; cellular pActivity 6.84)
PD225167: FGFR4 (covalent; biochemical pActivity 6.85)
PD168898: FGFR4 (covalent; biochemical pActivity 6.92)
PD225176: FGFR4 (covalent; biochemical pActivity 6.96)
PD224842: FGFR4 (covalent; biochemical pActivity 6.98)
PD225159: FGFR4 (covalent; biochemical pActivity 6.99)
PD168954: FGFR4 (covalent; biochemical pActivity 7.0)
PD168829: FGFR4 (covalent; biochemical pActivity 7.04); FGFR1 (covalent; biochemical pActivity 8.68)
PD168818: FGFR4 (covalent; biochemical pActivity 7.1); FGFR1 (covalent; biochemical pActivity 9.05)
PD224839: FGFR4 (covalent; biochemical pActivity 7.11)
PD235525: FGFR4 (covalent; biochemical pActivity 7.13; cellular pActivity 7.13)
PD234810: FGFR4 (covalent; biochemical pActivity 7.14; cellular pActivity 7.14)
PD235524: FGFR4 (covalent; biochemical pActivity 7.14; cellular pActivity 7.14)
PD224837: FGFR4 (covalent; biochemical pActivity 7.15)
PD224841: FGFR4 (covalent; biochemical pActivity 7.21)
PD168894: FGFR4 (covalent; biochemical pActivity 7.21; cellular pActivity 7.21)
PD168951: FGFR4 (covalent; biochemical pActivity 7.22)
PD168888: FGFR4 (covalent; biochemical pActivity 7.24; cellular pActivity 7.24)
PD168920: FGFR4 (covalent; biochemical pActivity 7.24; cellular pActivity 7.24)
PD225160: FGFR4 (covalent; biochemical pActivity 7.25)
PD234801: FGFR4 (covalent; biochemical pActivity 7.25; cellular pActivity 7.25)
PD234809: FGFR4 (covalent; biochemical pActivity 7.27; cellular pActivity 7.27)
PD234639: FGFR4 (covalent; biochemical pActivity 7.28; cellular pActivity 7.28)
PD235227: FGFR4 (covalent; biochemical pActivity 7.35)
PD168885: FGFR4 (covalent; biochemical pActivity 7.35; cellular pActivity 7.12)
PD168828: FGFR4 (covalent; biochemical pActivity 7.37); FGFR1 (covalent; biochemical pActivity 8.42)
PD235213: FGFR4 (covalent; biochemical pActivity 7.38)
PD168881: FGFR4 (covalent; biochemical pActivity 7.38; cellular pActivity 7.38)
PD225174: FGFR4 (covalent; biochemical pActivity 7.39)
PD235218: FGFR4 (covalent; biochemical pActivity 7.4)
PD235232: FGFR4 (covalent; biochemical pActivity 7.4)
